# Lissencephaly

Organism: Homo sapiens
Source: Harmonizome dataset DisGeNET Gene-Disease Associations
Set type: disease
Association: gene-disease associations curated from genetic association studies
Measurement: genetic association by data aggregation from genome-wide association and other genetic association studies

A congenital nervous system abnormality characterized by the absence of folds in the cerebral cortex and caused_by defective neuronal migration during the 12th to 24th weeks of gestation. (Human Disease Ontology, DOID_0050453)

Genes (73):
ACTB, ACTG1, ADGRG1, APC2, ARX, BLTP1, CALM1, CALM2, CALM3, CAMKMT, CASP2, CAST, CD6, CDK5, CHCHD2, CPAP, CRADD, CRK, CTNNA2, CTU2, DAG1, DBNL, DCX, DISC1, DLD,
EXOSC3, FTO, HIC1, KATNB1, KIAA0319, KIF2A, KRIT1, LAMB1, MACF1, MECP2, MNT, MPDZ, NBN, NDE1, NDEL1, NPC1, PAFAH1B1, PEX13, PEX26, PHGDH, PSAT1, PTAFR, RELN, RMDN1, RMDN2,
RMDN3, SLC25A19, SMG6, STIL, STS, STXBP1, SYBU, TMTC3, TP53, TSC1, TSC2, TUBA1A, TUBA1B, TUBA3E, TUBB2B, TUBB3, TUBG1, TUBGCP2, VLDLR, WDR47, WDR62, YWHAE, ZIC1

Link: https://www.disgenet.org/browser/0/1/0/C0796089
